Organism: Xenopus tropicalis
Source: Gene Ontology annotations
Aspect: biological process
Evidence codes: IEA electronic annotation

Genes annotated directly (2):
- tet3 (tet methylcytosine dioxygenase 3): acts upstream of or within, IEA
- tet2 (tet methylcytosine dioxygenase 2): acts upstream of or within, IEA

GO term: chromosomal 5-methylcytosine DNA demethylation pathway
A process that chemically modifies 5-methylcytosine (5meC) to make it a substrate for the base excision repair pathway, which then restores the unmodified cytosine.
Identifier: GO:0141166
Parent terms: is a DNA metabolic process
